# Nausea

Organism: Rattus norvegicus
Source: Rat Genome Database disease ontology annotations
Evidence codes: ISO sequence orthology

An unpleasant sensation in the stomach usually accompanied by the urge to vomit. Common causes are early pregnancy, sea and motion sickness, emotional stress, intense pain, food poisoning, and various enteroviruses.

Genes annotated directly (16):
- Abca4 (ATP binding cassette subfamily A member 4): ISO from ClinVar PMID:11017087
- Abcb1a (ATP binding cassette subfamily B member 1A): ISO from CTD PMID:21840870
- Chd8 (chromodomain helicase DNA binding protein 8): ISO from ClinVar PMID:25741868
- Dnase1l3 (deoxyribonuclease 1L3): ISO from ClinVar PMID:25741868
- Ifng (interferon gamma): ISO from CTD PMID:3091246
- Kcna1 (potassium voltage-gated channel subfamily A member 1): ISO from ClinVar PMID:28492532
- Lama1 (laminin subunit alpha 1): ISO from ClinVar PMID:25741868
- Msh6 (mutS homolog 6): ISO from ClinVar PMID:23104009
- Notch3 (notch receptor 3): ISO from ClinVar PMID:25741868
- Oprm1 (opioid receptor, mu 1): ISO from CTD PMID:27192616
- Pomc (proopiomelanocortin): ISO from CTD PMID:11141589
- Spop (speckle type BTB/POZ protein): ISO from ClinVar PMID:25741868
- Taf1 (TATA-box binding protein associated factor 1): ISO from ClinVar
- Tnf (tumor necrosis factor): ISO from CTD PMID:10379864
- Tnfrsf10b (TNF receptor superfamily member 10b): ISO from CTD PMID:19652058
- Tubb5 (tubulin, beta 5 class I): ISO from ClinVar PMID:23246003

Identifier: DOID:9004751
Parent terms: is a Digestive Signs and Symptoms
